PD134148
Homo sapiens, Probes & Drugs

Targets (6):
- APP (amyloid beta precursor protein): biochemical pActivity 5.26
- HDAC1 (histone deacetylase 1): cellular pActivity 6.3
- HDAC11 (histone deacetylase 11): cellular pActivity 6.14
- HDAC2 (histone deacetylase 2): cellular pActivity 5.91
- HDAC6 (histone deacetylase 6): cellular pActivity 7.46
- HDAC8 (histone deacetylase 8): cellular pActivity 6.22
